Organism: Homo sapiens
Source: Enrichr library Rare Diseases GeneRIF Gene Lists
Set type: genes associated with a disease
Resource: https://www.ncbi.nlm.nih.gov/gene/about-generif

Genes (33):
TNFAIP6, ATR, GATA2, CSNK2A1, LAIR1, GBP5, IFNG, IL1A, NFKB1, TRG, EBI3, IFNB1, IL6, CCNE2, TGFB1, IL10, IL1B, IL13, PDCD1, PRF1, TNF, IL9, SH2D1A, TRD, PARP1,
UNC13D, IL12A, CSNK2B, CD274, GBP1, CSNK2A2, CTCF, STXBP2

Gene list: Chronic active Epstein-Barr virus infection
